Organism: Homo sapiens
Source: Enrichr library Orphanet Augmented 2021
Set type: genes associated with a disease
Resource: http://www.orphadata.org/

Genes (101):
- ANAPC1 (anaphase promoting complex subunit 1)
- ANAPC5 (anaphase promoting complex subunit 5)
- AQR (aquarius intron-binding spliceosomal factor)
- C5orf22 (chromosome 5 open reading frame 22)
- CLNS1A (chloride nucleotide-sensitive channel 1A)
- CNOT10 (CCR4-NOT transcription complex subunit 10)
- COG2 (component of oligomeric golgi complex 2)
- COX15 (cytochrome c oxidase assembly factor COX15)
- CPSF2 (cleavage and polyadenylation specific factor 2)
- CSTF1 (cleavage stimulation factor subunit 1)
- DAP3 (death associated protein 3)
- DDX18 (DEAD-box helicase 18)
- DDX20 (DEAD-box helicase 20)
- DHX15 (DEAH-box helicase 15)
- DHX9 (DExH-box helicase 9)
- EIF3M (eukaryotic translation initiation factor 3 subunit M)
- EXOSC2 (exosome component 2)
- FASTKD1 (FASTK mitochondrial RNA regulator 1)
- FASTKD2 (FASTK mitochondrial RNA regulator 2)
- FASTKD3 (FASTK mitochondrial RNA regulator 3)
- FSAF1 (40S small subunit processome assembly factor 1)
- G3BP1 (G3BP stress granule assembly factor 1)
- GFM1 (G elongation factor mitochondrial 1)
- GNPAT (glyceronephosphate O-acyltransferase)
- GTF3C3 (general transcription factor IIIC subunit 3)
- HEATR1 (HEAT repeat containing 1)
- ICE2 (interactor of little elongation complex ELL subunit 2)
- IQCB1 (IQ motif containing B1)
- KICS2 (KICSTOR subunit 2)
- LARS1 (leucyl-tRNA synthetase 1)
- MPHOSPH9 (M-phase phosphoprotein 9)
- MRPS30 (mitochondrial ribosomal protein S30)
- MRRF (mitochondrial ribosome recycling factor)
- MRS2 (magnesium transporter MRS2)
- MTREX (Mtr4 exosome RNA helicase)
- NAA25 (N-alpha-acetyltransferase 25, NatB auxiliary subunit)
- NCBP1 (nuclear cap binding protein subunit 1)
- NOC3L (NOC3 like DNA replication regulator)
- NOL10 (nucleolar protein 10)
- NOL11 (nucleolar protein 11)
- NOP58 (NOP58 ribonucleoprotein)
- NSL1 (NSL1 component of MIS12 kinetochore complex)
- NUP107 (nucleoporin 107)
- NUP133 (nucleoporin 133)
- NUP160 (nucleoporin 160)
- NUP42 (nucleoporin 42)
- NUP88 (nucleoporin 88)
- NVL (nuclear VCP like)
- OMA1 (OMA1 zinc metallopeptidase)
- ORC2 (origin recognition complex subunit 2)
- ORC5 (origin recognition complex subunit 5)
- OXNAD1 (oxidoreductase NAD binding domain containing 1)
- PARN (poly(A)-specific ribonuclease)
- PMPCB (peptidase, mitochondrial processing subunit beta)
- POLR1B (RNA polymerase I subunit B)
- POLR2B (RNA polymerase II subunit B)
- PPHLN1 (periphilin 1)
- PPP6R3 (protein phosphatase 6 regulatory subunit 3)
- PRMT3 (protein arginine methyltransferase 3)
- PRORP (protein only RNase P catalytic subunit)
- PTCD3 (pentatricopeptide repeat domain 3)
- QRSL1 (glutaminyl-tRNA amidotransferase subunit QRSL1)
- QTRT2 (queuine tRNA-ribosyltransferase accessory subunit 2)
- RBBP4 (RB binding protein 4, chromatin remodeling factor)
- RBBP5 (RB binding protein 5, histone lysine methyltransferase complex subunit)
- RBMX (RNA binding motif protein X-linked)
- RIOK2 (RIO kinase 2)
- RRP15 (ribosomal RNA processing 15 homolog)
- RSL1D1 (ribosomal L1 domain containing 1)
- SDAD1 (SDA1 domain containing 1)
- SHQ1 (SHQ1, H/ACA ribonucleoprotein assembly factor)
- SMU1 (SMU1 DNA replication regulator and spliceosomal factor)
- SPRTN (SprT-like N-terminal domain)
- SRSF10 (serine and arginine rich splicing factor 10)
- STARD7 (StAR related lipid transfer domain containing 7)
- SUPV3L1 (Suv3 like RNA helicase)
- TADA1 (transcriptional adaptor 1)
- TBC1D31 (TBC1 domain family member 31)
- TEFM (transcription elongation factor, mitochondrial)
- TFAM (transcription factor A, mitochondrial)
- THADA (THADA armadillo repeat containing)
- TMEM209 (transmembrane protein 209)
- TSEN2 (tRNA splicing endonuclease subunit 2)
- TSNAX (translin associated factor X)
- U2SURP (U2 snRNP associated SURP domain containing)
- UCHL5 (ubiquitin C-terminal hydrolase L5)
- UMPS (uridine monophosphate synthetase)
- URB2 (URB2 ribosome biogenesis homolog)
- UTP15 (UTP15 small subunit processome component)
- UTP25 (UTP25 small subunit processome component)
- UTP6 (UTP6 small subunit processome component)
- VPS33A (VPS33A core subunit of CORVET and HOPS complexes)
- WDR33 (WD repeat domain 33)
- WDR36 (WD repeat domain 36)
- WDR43 (WD repeat domain 43)
- WDR75 (WD repeat domain 75)
- WDR89 (WD repeat domain 89)
- XPO4 (exportin 4)
- ZBTB24 (zinc finger and BTB domain containing 24)
- ZCCHC4 (zinc finger CCHC-type containing 4)
- ZNF207 (zinc finger protein 207)

Gene list: COG2-CDG ORPHA:435934
